Organism: Homo sapiens
Source: Harmonizome dataset DISEASES Curated Gene-Disease Association Evidence Scores 2025
Set type: disease
Association: gene-disease associations by integrating evidence from manual literature curation
Measurement: association by literature curation

Genes (30):
PLA2G6 NRAS TERT CASP8 MITF KITLG PIGU ATM IRF4 CDK4 SLC45A2 MC1R EGF CDKN2A TYRP1 MTAP XRCC3 TYR MYH7B OCA2 HERC2 BAP1 ASIP POT1 BRAF
TP53 TPCN2 CDK10 MX2 SLC2A4

Gene list: Melanoma
A malignant neoplasm derived from cells that are capable of forming melanin, which may occur in the skin of any part of the body, in the eye, or, rarely, in the mucous membranes of the genitalia, anus, oral cavity, or other sites. It occurs mostly in adults and may originate de novo or from a pigmented nevus or malignant lentigo. Melanomas frequently metastasize widely, and the regional lymph nodes, liver, lungs, and brain are likely to be involved. The incidence of malignant skin melanomas is rising rapidly in all parts of the world. (Stedman, 25th ed; from Rook et al., Textbook of Dermatology, 4th ed, p2445). A malignant, usually aggressive tumor composed of atypical, neoplastic melanocytes. Most often, melanomas arise in the skin (cutaneous melanomas) and include the following histologic subtypes: superficial spreading melanoma, nodular melanoma, acral lentiginous melanoma, and lentigo maligna melanoma. Cutaneous melanomas may arise from acquired or congenital melanocytic or dysplastic nevi. Melanomas may also arise in other anatomic sites including the gastrointestinal system, eye, urinary tract, and reproductive system. Melanomas frequently metastasize to lymph nodes, liver, lungs, and brain. (Experimental Factor Ontology, EFO_0000756)
